Organism: Rattus norvegicus
Source: miEAA, GO Annotations indirect mature

microRNAs (2):
rno-miR-30a-5p, rno-miR-27a-5p

microRNA set: lipoprotein transport (GO:0042953)
